# basal tubulobulbar complex

Organism: Rattus norvegicus
Source: Gene Ontology annotations
Aspect: cellular component
Evidence codes: IDA direct assay

Actin-based structures involved in establishing the blood-testis barrier of the Sertoli cell.

Genes annotated directly (1):
- Dnm3 (dynamin 3): part of, IDA PMID:17133358

Identifier: GO:0061829
Synonyms: basal TBC
Parent terms: is a tubulobulbar complex
